Organism: Danio rerio
Source: Alliance of Genome Resources disease annotations
Evidence codes: IEA electronic annotation

Associated genes (1):
- gmnn (geminin DNA replication inhibitor): implicated via orthology, IEA based on GMNN (Hsa)

Disease: Meier-Gorlin syndrome 6
A Meier-Gorlin syndrome that has material basis in heterozygous mutation in the GMNN gene on chromosome 6p22.
Identifier: DOID:0080517
Synonyms: GMNN-related condition; MGORS6
Parent terms: is a autosomal dominant disease; is a Meier-Gorlin syndrome
